GO term: iodide transport
Species: Xenopus laevis
Database: Gene Ontology annotations
Description: The directed movement of iodide into, out of or within a cell, or between cells, by means of some agent such as a transporter or pore.
Identifier: GO:0015705
Parent terms: is a monoatomic anion transport; is a inorganic anion transport
Aspect: biological process
Evidence codes: IEA electronic annotation; ISS sequence or structural similarity

Genes annotated directly (2):
- slc5a8.L (solute carrier family 5 member 8, gene 1 L homeolog): acts upstream of or within, ISS
- slc5a5.L (solute carrier family 5 member 5 L homeolog): acts upstream of or within, IEA
